microRNA set: Col3a1
Species: Mus musculus
Database: miEAA, miRTarBase mature

microRNAs (3):
mmu-let-7e-5p, mmu-miR-29a-3p, mmu-miR-29b-3p
